GO term: regulation of smooth muscle cell differentiation
Species: Rattus norvegicus
Database: Gene Ontology annotations
Description: Any process that modulates the frequency, rate or extent of smooth muscle cell differentiation.
Identifier: GO:0051150
Parent terms: is a regulation of muscle cell differentiation
Regulates: regulates smooth muscle cell differentiation
Child terms with annotated genes: negative regulation of smooth muscle cell differentiation (23); positive regulation of smooth muscle cell differentiation (26); regulation of vascular associated smooth muscle cell differentiation (26); regulation of ureter smooth muscle cell differentiation (1); regulation of kidney smooth muscle cell differentiation (1)
Aspect: biological process
Evidence codes: IMP mutant phenotype; ISO sequence orthology; NAS non-traceable author statement

Genes annotated directly (5):
- Enpp3 (ectonucleotide pyrophosphatase/phosphodiesterase 3): involved in, NAS PMID:9642040
- Zeb1 (zinc finger E-box binding homeobox 1): acts upstream of or within, ISO
- Myocd (myocardin): involved in, IMP PMID:12756293
- Bmp4 (bone morphogenetic protein 4): acts upstream of or within, ISO
- Fgfr2 (fibroblast growth factor receptor 2): acts upstream of or within, ISO

Further genes annotated to more specific terms (46):
Ankrd17, Cth, Dnmt1, Efemp2, Eng, Ereg, Fgf9, Foxo4, Gper1, Hey1, Hey2, Kit, Mecp2, Med28, Mir100, Mir125b1, Mir125b2, Mir140, Mir145, Mir15b, Mir18a, Mir21, Mir221, Mir26a1, Mir322,
Mir322-2, Mir34a, Nfatc1, Nfatc2, Nfatc3, Notch1, Notch2, Notch4, Olfm2, Pdcd4, Pdgfb, Pias1, Prdm6, Rbpms2, Rcan1, Shh, Sirt1, Smarcd3, Sod2, Tgfb1, Tshz3
